# Kolbchen

Organism: Drosophila melanogaster
Source: FlyBase phenotype annotations (phenotypic class, or the anatomical structure affected)

Club-like sensory structure found in the thoracic segments of the embryo/larva.

Genes whose perturbation gives this phenotype (5):
- Abd-B::Dfd: Abd-B::Dfd<ΔAC.hs> (ectopic, heat sensitive) PMID:8625844; Abd-B::Dfd<ΔC.hs> (ectopic, heat sensitive) PMID:8625844
- Poxn (Pox neuro): Poxn<hs.sev> (embryonic stage) PMID:1348214; Poxn<a.hs> PMID:9804176; Poxn<70> PMID:9183748
- Sce (Sex combs extra): Sce<1> (germline clone)
- Ubx (Ultrabithorax): Ubx<bxd-100>; Ubx<bxd-266>; Ubx<bxd-Uab1>; 19 more
- vn (vein): vn<ddd-4> PMID:8824589

Identifier: FBbt:00005199
Parent terms: is a eo-type sensillum; is a embryonic/larval thoracic sensillum
Child terms with annotated genes: prothoracic ventral Kolbchen vbd (1); mesothoracic ventral Kolbchen vbd (1); metathoracic ventral Kolbchen vbd (1); lateral Kolbchen lbd (1)
